# IKZF5 (IKAROS family zinc finger 5) (part 1 of 4)

Organism: Homo sapiens
Source: GTRD 20.06
Method: at least one ChIP-seq meta-cluster of the factor in the promoter, -1000 to +100 bp from the transcription start site

Bound genes (9677):
A2M, A2M-AS1, AAAS, AADAT, AAGAB, AAMDC, AAR2, AARS1, AARS2, AASDH, AATBC, AATF, ABALON, ABAT, ABCA11P, ABCA17P, ABCA3, ABCA4, ABCA7, ABCB10, ABCB6, ABCB8, ABCB9, ABCC10, ABCC11,
ABCC12, ABCC2, ABCC3, ABCC6, ABCC6P2, ABCD1, ABCD4, ABCE1, ABCF1, ABCF2, ABCF3, ABHD11, ABHD12, ABHD14B, ABHD16A, ABHD17A, ABHD18, ABHD2, ABHD3, ABHD5, ABI1, ABI2, ABITRAM, ABL1, ABLIM1,
ABLIM3, ABR, ABRAXAS2, ABT1, ABTB1, ABTB2, ABTB3, AC001226.1, AC002128.2, AC002310.4, AC002470.1, AC004069.1, AC004233.1, AC004233.2, AC004771.3, AC004839.2, AC004895.1, AC004908.2, AC005224.1, AC005229.4, AC005280.1, AC005288.1, AC005342.1, AC005523.1, AC005614.1,
AC005785.1, AC005786.2, AC005828.4, AC005920.1, AC005920.4, AC006076.1, AC006449.6, AC006483.2, AC007250.1, AC007637.1, AC007780.1, AC007881.3, AC007991.3, AC008438.2, AC008440.3, AC008443.4, AC008543.5, AC008572.1, AC008592.2, AC008686.1, AC008734.2, AC008735.2, AC008738.1, AC008750.5, AC008764.6,
AC009087.1, AC009093.2, AC009093.4, AC009097.4, AC009118.2, AC009126.1, AC009133.2, AC009133.4, AC009163.7, AC009269.5, AC009403.2, AC009560.1, AC009720.1, AC009812.1, AC010198.1, AC010271.2, AC010319.3, AC010327.5, AC010336.1, AC010504.1, AC010654.1, AC010735.2, AC010761.5, AC010907.2, AC010913.1,
AC010976.1, AC010997.3, AC010997.5, AC011005.4, AC011374.1, AC011445.2, AC011466.1, AC011468.5, AC011511.3, AC011815.1, AC012306.2, AC012313.7, AC012313.9, AC012358.3, AC012366.1, AC012506.2, AC012676.3, AC013546.1, AC013549.3, AC013565.3, AC013726.1, AC013762.1, AC015795.1, AC015802.5, AC015813.1,
AC015849.2, AC015912.3, AC015967.1, AC016257.1, AC016405.2, AC016738.1, AC016773.1, AC016831.1, AC016876.3, AC017083.1, AC017100.1, AC017104.3, AC018761.2, AC020659.2, AC020765.2, AC020891.2, AC020978.4, AC020978.5, AC021188.1, AC022144.1, AC022146.2, AC022364.1, AC022400.4, AC022498.1, AC022509.4,
AC022511.1, AC022784.3, AC023389.1, AC025048.1, AC025437.4, AC025766.1, AC026191.1, AC026202.2, AC026202.3, AC026691.1, AC026803.2, AC027031.2, AC027277.2, AC027801.1, AC048341.2, AC051619.8, AC064801.1, AC064807.3, AC064836.3, AC067750.1, AC067930.1, AC068205.2, AC068389.2, AC068418.1, AC068724.1,
AC068831.6, AC069185.1, AC069213.1, AC073283.2, AC073389.1, AC073842.1, AC073896.4, AC073957.1, AC074212.1, AC074286.1, AC074327.1, AC078802.1, AC078850.2, AC078852.2, AC078880.1, AC079305.1, AC079305.3, AC079336.1, AC079447.1, AC080013.5, AC083880.1, AC083900.1, AC084018.1, AC084018.2, AC084082.1,
AC084781.2, AC084809.1, AC087239.1, AC087289.2, AC087388.1, AC090229.1, AC090360.1, AC090844.2, AC091045.1, AC091062.1, AC091212.1, AC091965.1, AC091979.2, AC092140.1, AC092431.1, AC092720.1, AC092944.1, AC093152.1, AC093503.1, AC093512.1, AC093904.1, AC096920.1, AC097358.2, AC097532.2, AC098934.4,
AC099343.2, AC100791.1, AC100793.2, AC100835.1, AC103724.3, AC103952.1, AC104135.1, AC104506.1, AC104521.1, AC104662.2, AC104695.4, AC105137.2, AC105429.1, AC106028.2, AC106739.1, AC106874.1, AC107884.2, AC108134.2, AC109322.1, AC110769.1, AC110769.2, AC112907.3, AC114401.1, AC114730.1, AC114803.1,
AC114956.1, AC114956.3, AC116025.2, AC116036.2, AC117394.2, AC118553.1, AC118658.1, AC118754.2, AC118755.2, AC121761.2, AC123595.2, AC124276.1, AC125494.1, AC126696.1, AC126763.1, AC127002.2, AC130343.2, AC131235.3, AC132217.1, AC132872.1, AC133550.3, AC133552.5, AC133919.1, AC133919.2, AC134043.2,
AC134682.1, AC134772.1, AC135050.5, AC135178.4, AC137590.2, AC137630.3, AC138393.3, AC138932.2, AC139530.1, AC142472.1, AC145207.7, AC145285.2, AC145285.3, AC145285.6, AC211476.2, AC233280.1, AC233992.3, AC242426.2, AC242426.3, AC243547.2, AC243585.2, AC244453.2, AC245014.1, AC245014.3, AC245052.1,
AC245140.2, AC254629.1, AC254633.1, ACAA1, ACACA, ACACB, ACAD11, ACAD8, ACAD9, ACADM, ACADS, ACADSB, ACAT1, ACAT2, ACBD4, ACBD5, ACD, ACE, ACE2, ACE2-DT, ACER2, ACER3, ACIN1, ACKR2, ACLY,
ACO1, ACOT13, ACOT2, ACOT7, ACOT8, ACOX2, ACOX3, ACP2, ACSF2, ACSL1, ACSL3, ACSL4, ACSL5, ACSL6, ACSL6-AS1, ACSM2B, ACSS3, ACTA2, ACTB, ACTG1, ACTG1P25, ACTL6B, ACTMAP, ACTN4, ACTR1B,
ACTR2, ACTR3, ACTR3C, ACTR5, ACTR6, ACTR8, ACVR1, ACVR1B, ACVR2B-AS1, ACY1, ACY3, ACYP2, ADAM10, ADAM11, ADAM15, ADAM17, ADAM22, ADAM28, ADAM29, ADAMTS7P4, ADAMTSL2, ADAMTSL4, ADAP1, ADAP2, ADAR,
ADARB1, ADAT2, ADAT3, ADCK5, ADCY10, ADCY6, ADCY6-DT, ADCY7, ADCY9, ADD3, ADGB, ADGB-DT, ADGRA3, ADGRB3, ADGRD1, ADGRE3, ADGRG3, ADGRG6, ADGRG7, ADH4, ADH5, ADH6, ADHFE1, ADIPOR2, ADNP,
ADNP-AS1, ADO, ADPGK, ADPRHL1, ADPRM, ADPRS, ADRA1A, ADRA1D, ADRM1, ADSS2, AEBP2, AEN, AF111167.1, AF129075.2, AF129408.1, AF131216.4, AF213884.3, AFAP1, AFDN, AFF1, AFF4, AFF4-DT, AFG2B, AFG3L2, AFMID,
AFP, AGA, AGAP1, AGAP1-IT1, AGAP2-AS1, AGAP3, AGBL2, AGBL3, AGBL5, AGBL5-AS1, AGFG1, AGK, AGK-DT, AGL, AGO1, AGO2, AGO3, AGPAT1, AGPAT3, AGPAT5, AGPS, AGPS-DT, AGT, AGXT, AHCY,
AHCYL1, AHI1, AHNAK, AHRR, AHSA1, AHSA2P, AHSG, AIDA, AIFM2, AIFM3, AIG1, AIMP1, AIMP2, AIP, AJ009632.2, AJAP1, AJM1, AJUBA, AK1, AK3, AKAIN1, AKAP1, AKAP1-DT, AKAP10, AKAP11,
AKAP17A, AKAP19, AKAP2, AKAP3, AKAP8, AKAP8L, AKAP9, AKIRIN1, AKIRIN2, AKR1A1, AKR1C1, AKR1D1, AKR7A2, AKT1, AL008718.2, AL020997.2, AL021878.2, AL022157.1, AL023806.1, AL023881.1, AL031432.3, AL031665.2, AL031848.1, AL034428.1, AL034548.1,
AL035420.3, AL035427.1, AL049597.2, AL049780.2, AL050320.1, AL109811.4, AL109945.1, AL117379.1, AL118558.3, AL121583.1, AL132711.1, AL132712.1, AL132857.1, AL133396.2, AL133551.1, AL135905.1, AL136301.1, AL136309.4, AL137802.2, AL137856.1, AL138831.1, AL138831.2, AL139035.1, AL139099.4, AL139120.1,
AL139230.1, AL139246.5, AL139286.2, AL139288.1, AL139383.1, AL139807.1, AL157400.3, AL157400.5, AL157813.1, AL158151.3, AL158152.2, AL158211.3, AL158835.2, AL160291.1, AL161668.1, AL161669.1, AL161729.1, AL161756.1, AL161937.1, AL162311.3, AL162595.2, AL163953.1, AL353708.1, AL353708.3, AL353732.1,
AL353771.1, AL353801.3, AL354892.1, AL355001.2, AL355303.1, AL355870.1, AL356309.1, AL356310.1, AL356441.1, AL356488.2, AL356652.1, AL356859.1, AL357033.3, AL357314.1, AL358472.4, AL358933.1, AL359182.1, AL359397.1, AL359711.2, AL359915.1, AL360012.1, AL360268.2, AL360270.3, AL365295.1, AL365356.4,
AL390294.1, AL391262.1, AL392172.1, AL442128.2, AL450267.1, AL450468.2, AL451085.1, AL499627.1, AL513165.1, AL513320.1, AL583722.2, AL589990.1, AL590787.1, AL591222.1, AL592402.1, AL596094.1, AL627171.1, AL645608.7, AL645608.8, AL662844.4, AL691482.3, AL731577.2, AL807740.1, AL807757.2, ALAD,
ALAS1, ALCAM, ALDH16A1, ALDH1A2, ALDH1B1, ALDH1L1-AS2, ALDH3A2, ALDH3B1, ALDH7A1, ALDOA, ALDOC, ALG1, ALG10, ALG10B, ALG11, ALG13, ALG14, ALG1L9P, ALG3, ALG5, ALG8, ALKBH1, ALKBH2, ALKBH3, ALKBH4,
ALKBH6, ALKBH7, ALMS1P1, ALOX12P2, ALOXE3, ALS2, ALYREF, AMACR, AMBP, AMBRA1, AMD1, AMDHD2, AMER1, AMMECR1L, AMOTL2, AMPD2, AMPD3, ANAPC1, ANAPC10, ANAPC11, ANAPC16, ANAPC5, ANAPC7, ANGEL1, ANGPTL2,
ANGPTL8, ANKAR, ANKDD1B, ANKEF1, ANKFY1, ANKHD1, ANKHD1-EIF4EBP3, ANKIB1, ANKLE2, ANKMY1, ANKRD1, ANKRD10, ANKRD11, ANKRD13A, ANKRD13C, ANKRD13C-DT, ANKRD16, ANKRD17, ANKRD17-DT, ANKRD20A11P, ANKRD20A5P, ANKRD24, ANKRD28, ANKRD31, ANKRD34C-AS1,
ANKRD36, ANKRD36B, ANKRD36C, ANKRD40, ANKRD42, ANKRD42-DT, ANKRD44, ANKRD46, ANKRD49, ANKRD50, ANKRD54, ANKRD55-AS1, ANKRD6, ANKRD62, ANKRD65, ANKS1A, ANKS4B, ANKS6, ANKZF1, ANO10, ANO3, ANP32A, ANP32E, ANPEP, ANTKMT,
ANTXR2, ANXA11, ANXA2, ANXA2R, ANXA2R-AS1, ANXA5, ANXA9, AOPEP, AOX1, AP000347.2, AP000769.2, AP000781.1, AP000892.1, AP001062.2, AP001107.5, AP001160.2, AP001160.3, AP001178.1, AP001266.2, AP001267.2, AP001269.4, AP001432.1, AP001437.1, AP001453.1, AP001922.6,
AP002478.2, AP002761.2, AP002761.4, AP003031.1, AP003068.1, AP003119.3, AP003306.1, AP003396.3, AP005329.3, AP006621.1, AP1B1, AP1M2, AP1S1, AP2A2, AP2B1, AP3B2, AP3D1, AP3M2, AP3S1, AP3S2, AP4B1, AP4E1, AP4M1, AP4S1, AP5B1,
AP5S1, AP5Z1, APBA1, APBA3, APBB2, APEX1, APH1A, API5, APIP, APLF, APLP2, APMAP, APOA1, APOA2, APOB, APOBEC3B, APOBEC3C, APOBEC3D, APOBEC3F, APOBEC3G, APOC2, APOC3, APOF, APOL1, APOL2,
APOL3, APOLD1, APOOL, APP, APP-DT, APPL1, APTX, AQP10, AQP3, AQP6, AQP7, AQR, ARAF, ARAP1, ARB2A, AREL1, ARF3, ARF4, ARF5, ARFGAP1, ARFGAP2, ARFGAP3, ARFGEF1, ARFGEF1-DT, ARFGEF2,
ARFIP1, ARFIP2, ARFRP1, ARG1, ARG2, ARGLU1, ARHGAP1, ARHGAP11B-DT, ARHGAP12, ARHGAP17, ARHGAP18, ARHGAP19, ARHGAP19-SLIT1, ARHGAP22, ARHGAP24, ARHGAP25, ARHGAP26, ARHGAP32, ARHGAP4, ARHGAP40, ARHGAP44, ARHGAP45, ARHGAP5, ARHGEF1, ARHGEF10L,
ARHGEF11, ARHGEF12, ARHGEF17-AS1, ARHGEF19, ARHGEF2, ARHGEF2-AS2, ARHGEF25, ARHGEF28, ARHGEF3, ARHGEF37, ARHGEF39, ARID1A, ARID1B, ARID2, ARID4B, ARID5B, ARIH1, ARK2N, ARL1, ARL13B, ARL14EP, ARL15, ARL17A, ARL2BP, ARL4D,
ARL5B, ARL6, ARL6IP1, ARL6IP4, ARL6IP5, ARL6IP6, ARL8B, ARMC1, ARMC12, ARMC2, ARMC5, ARMC6, ARMC7, ARMCX3, ARMH3, ARNT, ARPC1A, ARPC2, ARPC3, ARPC4, ARPC4-TTLL3, ARPP19, ARRB1, ARRDC2, ARRDC3,
ARSA, ARSB, ARSG, ARSK, ARSL, ART4, ART5, ARTN, ARV1, ARVCF, ARX, AS3MT, ASAH1, ASAP1, ASB1, ASB13, ASB15-AS1, ASB6, ASB9, ASCC1, ASCC2, ASCC3, ASF1A, ASGR1, ASGR2,
ASH1L, ASL, ASNSD1, ASPM, ASPSCR1, ASS1, ASTL, ASTN2, ASXL1, ASXL2, ATAD1, ATAD2, ATAD2B, ATAD3A, ATAD3B, ATAD3C, ATAD5, ATAT1, ATF1, ATF2, ATF3, ATF5, ATF6, ATF6-DT, ATF7,
ATF7-NPFF, ATF7IP2, ATG101, ATG12, ATG16L1, ATG3, ATG4A, ATG4B, ATG4C, ATG5, ATG7, ATG9A, ATIC, ATL2, ATMIN, ATN1, ATOH8, ATOSA, ATOX1, ATP10D, ATP11A, ATP13A2, ATP13A3, ATP13A4, ATP1A1,
ATP1A1-AS1, ATP1B1, ATP1B3, ATP23, ATP2A2, ATP2B1, ATP2B1-AS1, ATP5F1D, ATP5IF1, ATP5MC2, ATP5MC3, ATP5ME, ATP5MF, ATP5MF-PTCD1, ATP5MJ, ATP5MK, ATP5PD, ATP5PO, ATP6AP2, ATP6V0A1, ATP6V0A2, ATP6V0CP3, ATP6V0D1, ATP6V0D1-DT, ATP6V0E1,
ATP6V1A, ATP6V1B1-AS1, ATP6V1B2, ATP6V1C1, ATP6V1D, ATP6V1E1, ATP6V1G2, ATP6V1G2-DDX39B, ATP6V1H, ATP7A, ATP7B, ATP8B1-AS1, ATP9B, ATPAF2, ATR, ATRN, ATRX, ATXN1, ATXN10, ATXN1L, ATXN2, ATXN2L, ATXN7, ATXN7L3, ATXN7L3B,
AURKA, AURKAIP1, AUTS2, AVL9, AVPI1, AXIN1, AXIN2, AZGP1P1, AZI2, AZIN1, B2M, B3GALT4, B3GALT6, B3GALT9, B3GAT3, B3GNT2, B3GNT3, B3GNT8, B4GALNT1, B4GALT2, B4GALT3, B4GALT4, B4GALT5, B4GALT6, B4GALT7,
B4GAT1, B4GAT1-DT, B9D1, B9D2, BABAM1, BACC1, BACE1, BAD, BAG4, BAG6, BAIAP2, BAIAP2-DT, BAIAP2L2, BAIAP3, BAK1, BAMBI, BANF1, BANP, BAP1, BARD1, BARHL1, BASP1, BATF2, BAX, BAZ1A,
BAZ1A-AS1, BAZ1B, BAZ2A, BAZ2B, BBC3, BBLN, BBOF1, BBOX1, BBS1, BBS10, BBS12, BBS4, BBX, BCAM, BCAN-AS2, BCAP29, BCAP31, BCAR1, BCAR3, BCAS2, BCAS4, BCDIN3D, BCDIN3D-AS1, BCKDHA, BCKDHB,
BCKDK, BCL2, BCL2L1, BCL2L11, BCL2L13, BCL2L2, BCL2L2-PABPN1, BCL6, BCL6B, BCL7C, BCL9, BCL9L, BCLAF1, BCORL1, BCR, BCRP2, BCS1L, BDNF, BDNF-AS, BECN1, BEND3, BEST1, BET1, BET1L, BFAR,
BFSP1, BHLHE40, BHLHE40-AS1, BHMT2, BICD1, BICD2, BICDL1, BICRA, BICRA-AS2, BICRAL, BIN1, BIN3, BIRC2, BIRC5, BIRC6, BISPR, BIVM, BLM, BLMH, BLOC1S1, BLOC1S2, BLOC1S4, BLOC1S5, BLOC1S5-TXNDC5, BLOC1S6,
BLTP2, BLVRA, BLVRB, BMAL1, BMF, BMI1, BMP1, BMP2K, BMP4, BMP6, BMPR1A, BMPR2, BMS1, BMS1P4, BMS1P4-AGAP5, BNIP1, BNIP3, BOD1L1, BOLA1, BOLA3, BOLA3-DT, BORA, BORCS5, BORCS7, BORCS8,
BPGM, BPHL, BPIFB1, BPIFB2, BPTF, BRCA1, BRCA2, BRD10, BRD2, BRD3, BRD3OS, BRD7, BRD9, BRF1, BRF2, BRI3, BRI3BP, BRIX1, BRME1, BRMS1, BROX, BRPF1, BRWD1, BRWD3, BSCL2,
BSN-DT, BST2, BTAF1, BTBD10, BTBD16, BTBD18, BTBD19, BTBD3, BTBD7, BTF3L4, BTG1, BTG2, BTG2-DT, BTG3, BTK, BTNL12P, BUB1, BUB1B, BUB3, BUD13, BUD13-DT, BUD31, BX284668.6, BX323046.1, BZW1,
BZW1-AS1, C10orf88, C10orf88B, C11orf65, C11orf68, C12orf43, C12orf57, C12orf60, C12orf75, C12orf76, C14orf93, C15orf40, C16orf46, C17orf100, C17orf114, C17orf58, C17orf75, C18orf54, C19orf12, C19orf44, C19orf47, C19orf53, C1D, C1GALT1, C1GALT1C1,
C1GALT1C1L, C1orf122, C1orf52, C1orf53, C1orf56, C1orf74, C1QBP, C1QL4, C1QTNF1, C1QTNF1-AS1, C1QTNF2, C1QTNF6, C1RL, C1S, C2, C21orf58, C22orf23, C22orf39, C2CD2, C2CD2L, C2CD4A, C2CD5, C2orf15, C2orf42, C2orf68,
C2orf76, C2orf92, C3, C3orf38, C3orf52, C4BPB, C4orf33, C4orf36, C4orf46, C5orf15, C5orf22, C5orf24, C5orf34, C5orf63, C6orf120, C6orf47, C6orf62, C6orf89, C7orf25, C8B, C8orf33, C8orf76, C8orf82, C9, C9orf163,
C9orf43, C9orf72, CA10, CA5A, CA8, CAAP1, CAB39, CABIN1, CABLES1, CABLES2, CABP1-DT, CACFD1, CACNA1A, CACNB4, CACNG2, CACTIN, CADM1, CADPS, CADPS2, CAGE1, CALB1, CALB2, CALCOCO1, CALCOCO2, CALD1,
CALM1, CALM2, CALM3, CALML4, CALR, CALR3, CALU, CAMK1, CAMK2B, CAMKK1, CAMKMT, CAMLG, CAMSAP2, CAMTA2, CANX, CAP2, CAPG, CAPN1, CAPN1-AS1, CAPN10, CAPN10-DT, CAPN12, CAPNS1, CAPRIN1, CAPRIN2,
CAPS2, CAPZA1, CAPZA2, CARD10, CARD19, CARD8, CARD8-AS1, CARF, CARHSP1, CARHSP1-DT, CARMIL2, CARNMT1, CARS1, CARS2, CASC11, CASC3, CASKIN2, CASP3, CASP4, CASP8, CASP9, CAST, CASTOR1, CASTOR3P, CASZ1,
CAT, CATIP, CATSPERD, CATSPERG, CBFA2T2, CBFA2T3, CBLC, CBLL1, CBLN2, CBLN3, CBR4, CBX2, CBX3, CBX3P2, CBX4, CBX5, CBX7, CBX8, CBY1, CC2D1A, CC2D1B, CCAR1, CCAR2, CCDC102A, CCDC102B,
CCDC107, CCDC110, CCDC112, CCDC117, CCDC12, CCDC121, CCDC122, CCDC124, CCDC125, CCDC127, CCDC134, CCDC138, CCDC142, CCDC144CP, CCDC144NL, CCDC150, CCDC159, CCDC162P, CCDC171, CCDC174, CCDC18, CCDC186, CCDC192, CCDC22, CCDC24,
CCDC25, CCDC28A, CCDC28A-AS1, CCDC28B, CCDC3, CCDC30, CCDC43, CCDC47, CCDC51, CCDC57, CCDC59, CCDC6, CCDC68, CCDC71, CCDC74A, CCDC74B, CCDC77, CCDC82, CCDC83, CCDC85A, CCDC86, CCDC86P2, CCDC88A, CCDC88B, CCDC9,
CCDC91, CCDC92, CCDC92B, CCDC93, CCDC97, CCDC9B, CCL20, CCL3-AS1, CCN1, CCN2, CCNB1, CCNC, CCND1, CCNDBP1, CCNE1, CCNE2, CCNF, CCNG2, CCNJ, CCNJL, CCNK, CCNP, CCNT1, CCP110, CCPG1,
CCR10, CCS, CCSAP, CCT2, CCT4, CCT6A, CCT7, CCT8, CCZ1, CCZ1B, CD151, CD164, CD247, CD27-AS1, CD274, CD2BP2, CD300LG, CD320, CD46, CD55, CD59, CD63, CD63-AS1, CD68, CD72,
CD8A, CD99L2, CDADC1, CDAN1, CDC14A, CDC16, CDC25C, CDC26, CDC37L1, CDC37L1-DT, CDC42, CDC42EP1, CDC42EP4, CDC42SE1, CDC42SE2, CDC45, CDC6, CDC7, CDC73, CDCA2, CDCA3, CDCA5, CDH23, CDH24, CDHR2,
CDIP1, CDIPT, CDIPTOSP, CDK11A, CDK12, CDK13, CDK14, CDK17, CDK18, CDK19, CDK2, CDK2AP2, CDK4, CDK5, CDK5RAP1, CDK5RAP2, CDK5RAP3, CDK6, CDK6-AS1, CDK7, CDK9, CDKAL1, CDKL1, CDKL3, CDKL4,
CDKN1A, CDKN1B, CDKN2A, CDKN2AIP, CDKN2B, CDKN2C, CDKN2D, CDON, CDPF1, CDRT15P3, CDS2, CDV3, CDYL, CDYL-AS1, CEACAM1, CEACAM16-AS1, CEBPA, CEBPA-DT, CEBPB, CEBPB-AS1, CEBPG, CEBPZ, CELF1, CELF5, CELSR1,
CELSR3, CEMIP, CEMIP2, CENPA, CENPB, CENPE, CENPF, CENPL, CENPM, CENPN, CENPO, CENPP, CENPQ, CENPS, CENPS-CORT, CENPT, CENPU, CENPW, CEP104, CEP112, CEP120, CEP128, CEP131, CEP135, CEP15,
CEP152, CEP164, CEP170, CEP19, CEP20, CEP290, CEP295, CEP350, CEP41, CEP55, CEP57, CEP57L1, CEP72, CEP76, CEP78, CEP89, CEP97, CERCAM, CERS2, CERS4, CERS6, CES1, CES2, CES5A, CETN3,
CETN3-AS1, CFAP126, CFAP20, CFAP263, CFAP276, CFAP299, CFAP36, CFAP410, CFAP418, CFAP43, CFAP46, CFAP52, CFAP54, CFAP57, CFAP58, CFAP58-DT, CFAP61, CFAP65, CFAP65-AS1, CFAP68, CFAP74, CFAP90, CFAP97, CFAP99, CFB,
CFDP1, CFI, CFL1, CFL1P1, CFLAR, CGGBP1, CGN, CGRRF1, CHAF1A, CHAMP1, CHCHD1, CHCHD2, CHCHD3, CHCHD5, CHCHD6, CHCT1, CHD1L, CHD2, CHD3, CHD6, CHD8, CHD9, CHDH, CHEK1, CHEK2,
CHERP, CHFR, CHI3L2, CHIC2, CHIT1, CHLSN, CHML, CHMP1A, CHMP1B, CHMP3, CHMP4A, CHMP4B, CHMP4C, CHMP5, CHMP6, CHORDC1, CHP1, CHPF2, CHPT1, CHRD, CHRNA4, CHRNA5, CHRNB4, CHST10, CHST13,
CHST3, CHSY1, CHTF8, CHTOP, CHUK, CIAO1, CIAO2A, CIAO2B, CIAO3, CIAPIN1, CIB2, CIB4, CIC, CIDEC, CIDECP1, CIMIP2C, CIMIP6, CIP2A, CIRBP, CIRSR, CISD1, CISD2, CISD3, CISH, CISTR,
CIT, CITED2, CKAP5, CKLF, CKLF-CMTM1, CKMT2-AS1, CKS1B, CLASP1, CLASP2, CLASRP, CLBA1, CLCN3, CLCN5, CLCN6, CLCN7, CLDN1, CLDN12, CLDN14, CLDN14-AS1, CLDN16, CLDN7, CLDND1, CLEC16A, CLHC1, CLIC1,
CLIC3, CLIC4, CLIP1, CLK1, CLK2, CLK3, CLK4, CLMN, CLN5, CLN6, CLN8, CLN8-AS1, CLNS1A, CLOCK, CLP1, CLPB, CLPP, CLPTM1, CLPTM1L, CLSPN, CLTB, CLTCL1, CLU, CLUL1, CLYBL,
CMC1, CMC2, CMTM3, CMTM4, CMTM8, CMTR1, CMTR2, CNBD2, CNEP1R1, CNIH1, CNIH2, CNIH3, CNIH4, CNKSR3, CNN3, CNOT10, CNOT11, CNOT12, CNOT2, CNOT6L, CNOT7, CNOT8, CNPPD1, CNPY2, CNPY3,
CNPY4, CNST, CNTNAP1, CNTNAP5, CNTNAP5-DT, CNTRL, CNTROB, COA1, COA4, COA5, COA6, COA7, COASY, COBLL1, COCH, COG1, COG2, COG3, COG4, COG5, COG8, COIL, COL16A1, COL19A1, COL1A1,
COL27A1, COL2A1, COL6A4P1, COLCA1, COLEC11, COLGALT1, COMMD1, COMMD2, COMMD4, COMMD6, COMMD7, COMMD8, COMMD9, COMT, COMTD1, COP1, COPA, COPG1, COPS2, COPS5, COPS6, COPS7A, COPS7B, COPS8, COPS8-DT,
COPS9, COPZ1, COQ10A, COQ3, COQ4, COQ5, COQ8A, COQ8B, COQ9, CORO1A, CORO1B, CORO1C, CORO2A, CORO6, CORO7, CORO7-PAM16, COTL1, COX10, COX10-DT, COX11, COX16, COX18, COX19, COX4I1, COX6A1,
COX6B1P6, COX7A2, COX7A2L, COX7C, COX8A, CP, CPAP, CPB2, CPB2-AS1, CPD, CPE, CPEB3, CPED1, CPLX2, CPN2, CPNE1, CPNE2, CPNE3, CPNE8, CPOX, CPQ, CPS1, CPSF1, CPSF2, CPSF3,
CPSF4, CPSF4L, CPSF6, CPSF7, CPT2, CRBN, CRCP, CREB3L2, CREB3L4, CREB5, CREBBP, CREBL2, CREBRF, CRELD2, CRIP1, CRIPT, CRIPTO, CRK, CRKL, CRLF3, CRLS1, CROCCP2, CROT, CRTC1, CRTC2,
CRTC3-AS1, CRY2, CRYBB2P1, CRYBG1, CRYGC, CRYM, CRYZ, CRYZL1, CRYZL2P, CRYZL2P-SEC16B, CS, CSAD, CSGALNACT2, CSGALNACT2-DT, CSHL1, CSK, CSNK1A1, CSNK1D, CSNK1E, CSNK1G2, CSNK1G3, CSNK2A1, CSNK2B, CSPG4, CSPP1,
CSRNP2, CSRP1, CSRP1-AS1, CST3, CST5, CST9, CSTB, CSTF1, CSTF2, CSTF2T, CSTF3, CSTF3-DT, CSTPP1, CTC1, CTDNEP1, CTDSP1, CTDSP2, CTH, CTHRC1, CTIF, CTNNAL1, CTNNB1, CTNNBIP1, CTNNBL1, CTNND1,
CTPS1, CTR9, CTSA, CTSB, CTSD, CTSH, CTTN, CTTNBP2NL, CTU2, CTXN2, CUEDC1, CUEDC2, CUL1, CUL2, CUL3, CUL4A, CUL7, CUL9, CWC15, CWC22, CWC25, CWF19L1, CWF19L2, CXADR, CXCL12,
CXCL16, CXXC1, CXXC5, CYB561D1, CYB561D2, CYB5A, CYB5B, CYB5D1, CYB5R4, CYB5R5, CYBA, CYBC1, CYC1, CYCS, CYFIP2, CYGB, CYP19A1, CYP1B1-AS1, CYP20A1, CYP27A1, CYP2E1, CYP2J2, CYP3A43, CYP4F12, CYP4F3,
CYP4V2, CYP51A1, CYP51A1-AS1, CYP8B1, CYREN, CYRIB, CYSRT1, CYSTM1, CYTH1, CZIB, CZIB-DT, DAAM1, DAB1, DAB2, DAB2IP, DAD1, DAG1, DAGLA, DAGLB, DALRD3, DANCR, DAND5, DAP-DT, DAP3, DAPK2,
DARS2, DAXX, DAZAP1, DBF4, DBF4B, DBI, DBIL5P, DBNL, DBP, DBR1, DBT, DCAF11, DCAF12, DCAF13, DCAF17, DCAF4, DCAF5, DCAF6, DCAF8, DCBLD2, DCDC1, DCK, DCLRE1B, DCP1A, DCP1B,
DCP2, DCPH1, DCTN1, DCTN2, DCTN5, DCTPP1, DCUN1D4, DCUN1D5, DCXR, DCXR-DT, DDAH2, DDB1, DDB2, DDC, DDHD2, DDIAS, DDIT4, DDRGK1, DDX1, DDX11L10, DDX11L5, DDX18, DDX19A, DDX19A-DT, DDX19B,
DDX21, DDX23, DDX25, DDX27, DDX39A, DDX39B, DDX39B-AS1, DDX41, DDX42, DDX46, DDX47, DDX5, DDX50, DDX51, DDX55, DDX56, DDX59, DDX60L, DEAF1, DECR1, DECR2, DEDD2, DEF6, DEK, DELE1,
DENND10, DENND11, DENND1B, DENND2B, DENND2C, DENND4A, DENND4B, DENND4C, DENND5B-AS1, DENND6A, DENND6A-DT, DENR, DEPP1, DERA, DERL1, DERL2, DET1, DFFA, DFFB, DGAT1, DGAT2, DGCR2, DGCR8, DGKA, DGKD,
DGKE, DGUOK, DHCR24, DHCR7, DHCR7-DT, DHDDS, DHDH, DHFR, DHH-AS1, DHODH, DHRS1, DHRS12, DHRS13, DHRS2, DHRS4, DHRS4-AS1, DHRS4L2, DHRS7B, DHTKD1, DHX15, DHX16, DHX30, DHX32, DHX33, DHX34,
DHX36, DHX37, DHX38, DHX40, DHX8, DIABLO, DIAPH1, DIAPH3, DICER1, DICER1-AS1, DIDO1, DIMT1, DIO1, DIP2B, DIP2C, DIS3L2, DISC1, DISP2, DISP3, DIXDC1, DKC1, DKKL1, DLC1, DLEU2, DLG1,
DLG1-AS1, DLG2, DLG5, DLGAP4, DLGAP4-AS1, DLL1, DLST, DLX6, DMAC2L, DMAP1, DMGDH, DMKN, DMTN, DMWD, DMXL1, DNAAF11, DNAAF19, DNAAF3, DNAAF4, DNAAF4-CCPG1, DNAAF5, DNAAF9, DNAH11, DNAH12, DNAH14,
DNAH2, DNAH6, DNAI1, DNAI7, DNAJA1, DNAJA2, DNAJA2-DT, DNAJA3, DNAJB1, DNAJB11, DNAJB12, DNAJB2, DNAJB4, DNAJB9, DNAJC10, DNAJC11, DNAJC12, DNAJC14, DNAJC16, DNAJC18, DNAJC19, DNAJC2, DNAJC21, DNAJC24, DNAJC25,
DNAJC25-GNG10, DNAJC27, DNAJC27-AS1, DNAJC5, DNAJC7, DNAJC8, DNAJC9-AS1, DNASE1, DNASE2, DNER, DNLZ, DNM1L, DNM2, DNMT1, DNMT3A, DNMT3B, DNPEP, DNPEP-AS1, DNTTIP1, DNTTIP2, DOCK4, DOCK6, DOCK7, DOCK7-DT, DOCK8,
DOHH, DOK4, DOK6, DOLK, DOLPP1, DONSON, DOP1A, DOP1B, DOT1L, DPAGT1, DPF1, DPH1, DPH5, DPH5-DT, DPH7, DPM2, DPP8, DPP9, DPY19L1, DPY19L3, DPY19L3-DT, DPY19L4, DPYD, DR1, DRAM1,
DRAP1, DRC2, DRC4, DRC7, DRC8, DRC9, DRG1, DRG2, DROSHA, DSC2, DSCR9, DSE, DSEL-AS1, DSN1, DSP, DSP-AS1, DST, DSTN, DSTYK, DTD1, DTD2, DTNB, DTWD1, DTWD2, DTX3L,
DTYMK, DUS1L, DUS2, DUS3L, DUS4L, DUSP1, DUSP12, DUSP13B, DUSP16, DUSP19, DUSP28, DUSP5, DUSP6, DUSP9, DUT, DVL1, DVL2, DXO, DYM, DYNC1H1, DYNC1I2, DYNC2H1, DYNC2I1, DYNC2I2, DYNLL1,
DYNLRB2, DYNLT2, DYNLT4, DYRK1A, DYRK4, DZIP3, E2F1, E2F2, E2F3, E2F4, E2F5, E2F6, EAF1, EAF2, EAPP, EARS2, EBAG9, EBF4, EBLN3P, EBPL, ECD, ECE2, ECH1, ECHDC1, ECI1,
ECI2, ECI2-DT, ECPAS, ECSIT, EDA, EDC3, EDC4, EDEM1, EDEM2, EDEM3, EDF1, EDRF1, EDRF1-DT, EEA1, EED, EEF1A1, EEF1A1P23, EEF1A1P45, EEF1AKMT2, EEF1AKMT3, EEF1B2, EEF1GP7, EEF2, EEF2K, EEF2KMT,
EEFSEC, EEIG1, EEPD1, EFCAB13, EFCAB14, EFCAB7, EFHB, EFHD1, EFL1, EFNA1, EFNA2, EFNA4, EFNA4-EFNA3, EFTUD2, EGLN2, EGLN3, EGOT, EGR3, EHBP1, EHD1, EHHADH, EHMT1, EIF1, EIF1AD, EIF1AX,
EIF1B, EIF2AK1, EIF2AK3, EIF2AK3-DT, EIF2AK4, EIF2B1, EIF2B2, EIF2B4, EIF2B5, EIF2D, EIF2S1, EIF2S2, EIF3A, EIF3B, EIF3F, EIF3G, EIF3H, EIF3J, EIF3J-DT, EIF3L, EIF3M, EIF4A1, EIF4A2, EIF4A3, EIF4E2,
EIF4EBP2, EIF4G1, EIF4G2, EIF5, EIF5A2, EIF5B, EIF6, ELAC1, ELAC2, ELAPOR1, ELAVL1, ELF2, ELF3, ELFN1-AS1, ELK3, ELK4, ELL, ELL2, ELMO2, ELMOD3, ELN, ELOA, ELOA-AS1, ELOB, ELOC,
ELOVL1, ELOVL2, ELOVL2-AS1, ELOVL3, ELOVL6, ELOVL7, ELP1, ELP2, ELP3, ELP5, ELP6, EMC1, EMC1-AS1, EMC2, EMC3, EMC4, EMC8, EMC9, EMD, EME1, EME2, EMG1, EMG1-1, EMID1, EMILIN2,
EML2, EML2-AS1, EML3, EML6, EMP2, EMP3, EMX1, ENAH, ENC1, ENDOG, ENDOV, ENGASE, ENKD1, ENKUR, ENO3, ENOPH1, ENOX2, ENPP1, ENPP3, ENPP7, ENSG00000064489, ENSG00000100101, ENSG00000105793, ENSG00000105889, ENSG00000111780
